Organism: Saccharomyces cerevisiae
Source: YeastEnrichr library PPI Hubs BioGRID 2018
Set type: interaction partners of the named gene

Genes (149):
PEX30 TSR2 RPL10 RTT101 UBP13 SPC1 SDO1 POL2 MMS22 GIS4 TFA1 ROX3 ENT3 YBL036C PRP43 SHE2 RPN10 SAC1 TMA46 GYP6 EMP24 GPD2 UTP10 CRM1 XRN1
HSP82 SIN3 TMA108 NOP15 WWM1 RPS25B TOS3 PBP1 CDC28 SLA1 SMT3 CDC31 SSA1 RPL17A SSB1 RVB2 PRP11 SSB2 ULP2 SWD3 IPL1 PEX29 RPL25 EDC2 DPB2
SLX8 PMT1 CBR1 VID24 EAF7 RPL5 LRS4 YPL150W NCL1 TPK1 RPS3 RFC5 MED8 ERP2 BFR1 DPH1 CDC73 SAM50 GIS2 UBP10 NOC2 PUF3 SKI2 PFS2 YNG2
VID30 URN1 SSM4 RPF2 RSP5 NOC3 NOG2 TOM1 TSR1 SPT16 LYS20 CDC13 ASE1 CHS5 PSK1 DHH1 NOP53 UTP22 VTS1 FIN1 SEC31 YJR084W PRP40 YKT6 UBC
CUS1 SGV1 PDP3 DSN1 MID1 PUF6 ASC1 MSC7 SCP160 NHP2 ETT1 RPS26A RPS2 YPL245W SET2 SBP1 RPL16A ESS1 GCN2 YCF1 LSM1 SKI8 HAT1 VRG4 RPN11
CAC2 SKY1 SBA1 SNF1 NAB2 SEC28 RLI1 DDR48 HTZ1 RLP7 HCA4 UBP3 RPP0 HEK2 LSM12 ESA1 YLR363W-A RMP1 HST1 RRG8 RPL27A SUS1 SOH1 BRE5

Set: STM1
